GO term: spindle microtubule
Species: Macaca mulatta
Database: Gene Ontology annotations
Description: Any microtubule that is part of a mitotic or meiotic spindle; anchored at one spindle pole.
Identifier: GO:0005876
Parent terms: is a microtubule; part of spindle
Child terms with annotated genes: astral microtubule (10); polar microtubule (3); kinetochore microtubule (21); mitotic spindle microtubule (14)
Aspect: cellular component
Evidence codes: IBA biological aspect of ancestor; IEA electronic annotation

Genes annotated directly (13):
- AURKA (aurora kinase A): is active in, IBA | colocalizes with, IEA
- CENPV (centromere protein V): is active in, IEA
- KIF11 (kinesin family member 11): is active in, IBA | colocalizes with, IEA
- KIF2A (kinesin family member 2A): colocalizes with, IEA
- KIFAP3 (kinesin associated protein 3): colocalizes with, IEA
- NUMA1 (nuclear mitotic apparatus protein 1): is active in, IBA | located in, IEA
- PLK1 (polo like kinase 1): colocalizes with, IEA
- PSRC1 (proline and serine rich coiled-coil 1): colocalizes with, IBA; IEA
- RMDN1 (regulator of microtubule dynamics 1): located in, IEA | is active in, IBA
- RMDN3 (regulator of microtubule dynamics 3): located in, IEA | is active in, IBA
- SKA1 (spindle and kinetochore associated complex subunit 1): is active in, IBA | located in, IEA
- SKA2 (spindle and kinetochore associated complex subunit 2): located in, IEA | is active in, IBA
- SKA3 (spindle and kinetochore associated complex subunit 3): is active in, IBA | located in, IEA

Genes annotated directly: located in, IEA (13):
FAM110A, CALM2, CALM1, LOC717978, EML3, BOD1, CALM3, CSNK1D, HAUS2, POLB, CAPN6, CDK1, FAM161A

Genes annotated directly: is active in, IBA (7):
CCDC57, CEP57, RMDN2, AURKB, CLASP2, CLASP1, CEP57L1

Further genes annotated to more specific terms (39):
CHMP7, MAPRE3, HAUS7, CHMP4B, BBLN, KLHL21, MAP9, CHMP4A, KIF18A, HAUS6, MAPRE1, KNTC1, ZW10, A0A5F8A6J7, MISP, TUBGCP3, CEP295, CHMP6, CHMP3, CCSAP, CHMP2A, HNRNPU, RAB11A, CENPE, CHMP5,
KIF18B, HAUS8, HAUS4, CHMP2B, CHMP4C, MAP1S, CLTC, HAUS5, HAUS1, TM9SF1, CUL3, CHMP1B, A0A1D5QK65, PAFAH1B1
